Organism: Candida tropicalis MYA-3404
Source: Gene Ontology annotations
Aspect: molecular function
Evidence codes: IEA electronic annotation

Genes annotated directly (2):
- MSW1: enables, IEA
- WRS1: enables, IEA

GO term: tryptophan-tRNA ligase activity
Catalysis of the reaction: ATP + L-tryptophan + tRNA(Trp) = AMP + diphosphate + L-tryptophanyl-tRNA(Trp).
Identifier: GO:0004830
Synonyms: tryptophanyl-tRNA synthetase activity
Parent terms: is a aminoacyl-tRNA ligase activity
